# H3K4me1 G1E mm9

Organism: Mus musculus
Source: Enrichr library ENCODE Histone Modifications 2015
Set type: genes marked by a histone modification in a cell type, from ChIP-seq
Resource: http://genome.ucsc.edu/ENCODE/downloads.html

Genes (2519):
Sgpp2 Lca5 Tmem151b Gsap Sntg1 Radx 4933429K18Rik Adck5 Tmem237 Flywch2 1700037C18Rik Myzap Cfap73 Prkn Dennd6b Cfap52 Pigyl Nhsl1 Bphl Aifm3 Or2at4 Haus4 Slc27a1 Cfap100 Pira11
Glb1 Agbl2 Zfp429 Cep290 Rab3il1 Slc35g3 Mst1r Nat8f4 Katnip Iqcf3 Pkn3 Tgfb1i1 Ung Ipp G6pc3 Cfap206 Cgref1 Madd C5ar2 Hcar1 Slf2 Oas1f Rnf183 Katnal2 Zfp786
Epha1 Dnajc18 Gm16938 Gabarap Aph1c Fbxw8 Ccr10 Draxin Zxda Ccno Praf2 Ifit2 Chrd Rassf3 Epm2a Zfp46 Gm973 Usp19 Ahi1 Adam8 Stk25 Cast Fabp3 Usp27x Bola2
9330159M07Rik Nkrf BC125332 Dnajb14 Nek3 1700007J10Rik 2300009A05Rik Rad51c Tyw5 Rnf41 Hey2 Pigs Gemin7 Abtb2 BC051019 Oas3 Akap13 Gpatch4 Ephb6 Tpm2 Cfc1 Selenos Rbm11 Dctn3 Vmn1r1
Mir22 Naip6 Actn1 Tcap Lrrc26 Ankrd13b Borcs7 Gm10033 Unc13b Kti12 Unc93b1 Mir761 Adck2 Slc4a9 Nr1d2 Dlgap5 Clip1 Sgcg Spry4 Top1mt Rnf14 Cib3 Serpinb9 Arap1 Mrtfb
Ndufb2 Zfp438 Zfp109 Zfp960 Angptl8 Mir93 Adam2 4933436E23Rik Cfap36 Armc6 Dcdc2b Pkd1 Spmap2l Ddi2 Ccnq 4931408D14Rik Snord53 Raph1 Lrp1 Glod5 Or11m3 Chek1 Mcpt4 Yipf1 Washc2
6030468B19Rik Esd Ppig Hs3st6 Plekho1 Jagn1 A930001C03Rik Mei4 Gcat Sdc1 Cd276 C1qtnf4 Pde6h Commd8 Ift38 Zfp940 Ryr1 Trp53inp2 Angel1 Wdr62 Mccc1os H2ac23 Rhpn2 Eif4e Micu2
Zfp874a Zmym3 Snapc3 Fam171b Acad11 Rpp40 Slc25a17 Gm13283 E2f5 Zfp946 Chst12 Otop1 Clcn4 Cisd1 Cfap276 Purg Ppp2r2a Exosc10 Rnf125 BC089491 Dennd10 Mir744 Relb Mrps33 4930453N24Rik
Kcnab3 Dock6 Trim34a Pcdhgb7 Adcy9 Kcnn3 Tmem235 Ncoa3 Sh2d1b1 Dcp1b Ddx39a Tmeff2 Tmem223 Pdlim1 Copb2 Mrpl38 Ell2 Fut2b Arxes1 Pex5 Lrrc15 Igtp Alox8 Sox15 Tm4sf5
Ccl27a Trpv3 Jph2 Zc4h2 Gsdmd Hexb Nr2c1 Ccser2 Herc6 Gpx5 Csf2ra Cdkl1 Arhgdig Nipal1 Mir149 Man2c1 AK010878 Sp9 Tbxa2r Heg1 Ssbp4 Bicdl2 Kcnmb4 Amer3 Pdp1
Dock4 Pspn Tmem18 Gm13547 Ccp110 Reno1 Zfp647 Ptpn9 Ugp2 Ints10 4833419F23Rik Zkscan4 Dhdds Cit Gpr75 1300002E11Rik Pik3ap1 Tmem143 Tmem145 Mmp9 Slc39a3 S100a1 Ccdc38 Fam204a Ltb4r1 Stac3
Acvr2b Or52s19 Aloxe3 Sema4a Rigi Gm13290 Gng10 Rbm12b1 Col5a3 Ndufs4 Tmed8 Tmsb15b1 Cntnap1 Nme3 Rcn2 Hoxd3os1 Mir449a Dnajc24 Gpr176 Ago3 Hemgn Ccr2 Raet1a Commd1 Sp6
Deaf1 Bbs7 Hectd2 Cacul1 Bcap29 Kcnk6 Pafah2 Oasl2 Znhit6 Slc27a4 Usp53 Rundc3a Selenom St8sia4 Lhx4 Zhx3 Pim2 Ap2a2 H2-Q5 Foxj1 Zfp956 Mapda Mapk15 Ttc8 Saal1
Sptan1 Pfn3 Kifap3 Bricd5 Slc6a9 Mks1 Mgarp Apba1 Reep1 Mir695 Bpi Actg2 Cpz Ccdc93 Il18r1 Cnpy2 Tmem220 Psmb7 Tnip3 Mog Snora61 Zpld2 Cbs Lzts1 Bmal1
Tspan17 Ttc12 Dqx1 Ptgir Miso1 Kantr Uox Ttc38 Dgat2 A830009L08Rik Arid3c Shpk Inpp5j Stx18 Wnt2 Snord92 Pllp Fam151b Tnk1 Decr1 Rhob Nipsnap3b Triqk Gda Prr19
Mzb1 Mocs2 Gsdma Polr1d Maged1 Slc25a25 H2-T3 Zfp580 Npdc1 Pdf Plin4 Tigar Tubb2b Mpzl3 Gm6524 Ifit1 Ahsg Mprip Rhobtb3 Atf4 Psg16 Nt5el Cyfip1 Casp7 Gbp3
Il15ra Rab11fip5 Zfp324 Zfp991 Aifm2 Mapk8 Plxna2 Dctn6 Npr1 Zic5 Fez2 Asb1 H2ac6 Mir3093 Mmd Tll2 Psen2 Zfp1 Slx4 Zfp445 Cabyr Pnpla1 Rxylt1 Atp6v0b Bdh2
Gpr4 Ssh2 Gpr108 Evpl Chn1 Zfp688 Gm4349 Tfcp2l1 Slc43a1 Ercc4 Arhgap33 Mark4 Zfp105 Lat2 Zc2hc1a Zfp964 Cd200r3 Nxph3 Fam89a Doc2g Bnip1 S1pr2 Zfp553 Morc2a Mipol1
Rest Rit1 Gm6644 Csad Vrk2 Grin2d E230025N22Rik Gde1 Nr2e1 Bcl9l Rbbp9 Zfp385a Ralgps2 Irf6 Unc5cl 4933440J02Rik Pitx3 Mipep Rdh12 S100a6 6430562O15Rik C330022C24Rik Mfsd6 Mir144 Ggn
Clec4a2 Lpar5 Zkscan16 Cmtm3 Adamts5 Mroh1 Dbn1 Crhbp Amt Magee1 Apba3 Zfp808 Pdcd6 Spag4 Wbscr25 Capn1 D2hgdh Gm11627 Kif1a Tmem52 Map1lc3a Cd3g Selplg Sptbn4 Ednra
Ercc3 Phldb3 Sh2d3c Aif1l Zfp457 Jup Neil3 Ly6g6d Rnf138 Clrn3 Ccdc150 Gm20257 Gab3 Marcksl1 Nos1ap Dnah7b Rimklb Ccs Eno3 A330040F15Rik Ccdc117 9530068E07Rik Nlrc3 T2 Fam237b
Gnpda2 Mir3062 Padi2 Anxa11 Stk35 Nanos2 Camk1 Tal2 Tmem150b AU019990 Gng12 Sct Hrh3 Tnrc6c Fn1 Abcg2 Setmar Slc39a11 Mthfsl Adap1 Acy3 Scd1 Rab27a Card19 Ppp2r5b
Zfp85os Angptl2 Mvb12a Gm13272 AI427809 Marveld2 Or2v1 Pggt1b Bicd1 Wnt3a Maip1 Smim11 Zfp3 Cyp4f13 AI463170 Kyat1 Ch25h 4930544D05Rik L1cam 1810019D21Rik 4930405J17Rik LHFP Xaf1 Akap8l Slc25a30
Csrp1 BB287469 Zfp521 Dkkl1 Cpne6 Gp9 Smarca2 Arhgef17 Syngr3 Agl Trim63 Pira4 A930018P22Rik Qtgal Ifngr1 Nubpl Mctp1 Slc25a23 Tmem184b Gm15179 Iftap S100a14 Cfap263 Pou2f2 Drd4
D030040B21Rik Ppfia1 Snora75 Srxn1 Terc Tesk2 Kpna6 Tmem82 1700022H16Rik Lman2l Arl6ip4 Usp29 Smpdl3b Lrcol1 Creb3l4 Frem3 Sugp2 Cstad Mfsd1 Mllt10 Syne4 Kansl1 Zfp629 Kctd3 Paip2b
Snora44 Tmem221 Il1r1 Zfp455 Lipt2 Mrpl4 Trim21 Sdcbp2 Dstn Tcp11 Gca AW011738 Lysmd1 Kcns2 Rasl2-9 Ptrh1 Tcn2 Ap1s1 Foxp3 Coa6 Myo1f Snrpf Plcd4 BC048602 Or2h2
Or8b3b Smarcd3 Rnase1 Ms4a4d Dglucy A230108P19Rik Sac3d1 Scgb1c1 Numa1 Dao Pdcl3 Spata18 Fgd2 Rbp7 Slc4a1 B430010I23Rik Jmjd7 Alox15 Ppa1 Themis Gmfg Akr1c12 Zfp386 Gpa33 Tppp
Fan1 Klrg2 Ccr8 Rhd Dll1 Stox1 Rtn2 Lsmem1 Zcchc4 Toe1 Sun3 Dph6 Hars1 H3c6 Tspyl2 Lhx1os Faap100 A230020J21Rik Wdr47 Dpysl5 Snrk Fkbp7 Pinlyp Cfap91 Dennd11
HIST1H2AP Slc2a3 Tapbpl Cysrt1 Rad9a Mtmr14 Snord71 Lxn Tmem154 Shisa4 Aldh1l2 Emd Sntb2 Ift81 Ndufb10 Wdtc1 Ccdc28a Tgfb3 Gm11992 Tmem243 Lactb Hlf Aspscr1 Ppt1 Or9s15
Mir1936 Plagl1 3000002C10Rik Qng1 Or5m3b Or10j3b Xrra1 Lpar2 Chac2 Mterf2 Fbxl18 Srms Mir3968 C1ra Sfxn4 Gsto1 Agrp Aox2 Sfxn2 Meiob Snx33 Mir704 Enho Mir3102 Hmx2
Spart Pygm Psmd9 Klf16 Spin4 Tmem106a Cd36 Il3ra Tmem229b Lamc2 Arg2 Net1 Inpp5k Mmp17 Slc22a21 Gm10406 Clca2 Ndrg1 Srbd1 Rps6kc1 Snord99 Cracdl Sorcs2 Hsd17b4 Atn1
Hsd17b11 Ksr1 Creb3l1 Stat2 Psmb9 Map2k2 Nifk Tshr Zfp707 Mir449b Tjap1 Iqcg AI450353 Rprd1a Fbxl2 Tmem45a Nherf2 Speg Cfap44 Fer1l4 Misp Gm16336 Tasor Mir9-1 P2rx3
Mturn Igfbp4 Dram1 Sack1a Traf3ip3 Tmed3 H2-Q1 Nkapl Clstn3 Ddr1 Ca14 Utp6 Zfp975 Marcks Slc25a34 Eif1ad4 Sqor Adap2 Vps37d H1f5 Klf14 Ube2d-ps Tlnrd1 Mtpn Acot3
Tm6sf2 Fhdc1 Tnik Mir1983 Tubb6 Pot1b BC089597 Slc4a2 Tmem121b Papolg Gm10825 Ccdc171 Gstp2 AI597468 Dusp2 Mri1 4930503L19Rik As3mt Coq8b Ift74 Gm2026 Cox4i2 Ssc4d Paxip1 Rbms2
Slc2a4 Prss41 Hus1b Drc5 Tmem167b Rmp24 Pgm3 Pacsin3 5033404E19Rik Rab4a Zfp639 H3c7 Snta1 Mir152 Spink4 Lims2 Cmss1 Slc2a7 Morn4 Apoc4 Sec14l5 B4galnt3 Prmt6 D930048N14Rik Pgap4
AW209491 Dhx40 Plod1 Tmem170 Amph Zfp579 Acat2 Stil Mcidas Echdc3 C3ar1 Rwdd2a 9930012K11Rik Apol10b Pilrb1 Lilra6 Cxcl16 Tmed5 Nans Qsox1 Nipsnap1 Ppt2 Bst2 Zfp7 Zfp948
Notch4 Dact1 Or2ag17 Spats1 Sik1 Nxph4 Prss32 Nat8f1 Nr1h3 Abl2 Prss57 Crisp2 Cyp4x1 Pcbp4 Ablim3 AI506816 Gm12253 Cdk20 Trim6 Epb41l1 Peli3 Oat H2ac21 Cstdc2 Borcs5
Cd164l2 Asap3 6820408C15Rik Camk2n2 C1qbp F2rl2 Chchd2l2 Cd160 Slc6a20b Garem2 Fmo5 Pomt1 Adamts6 Crbn Chchd6 Bmp8a Dnaaf9 2310001K24Rik Entpd7 Il18bp Cldn4 Zscan21 Drc12 Atf3 Cryga
Actl9 Rfc1 Zfp850 Ccdc92 Reck Laptm4a Flvcr2 H2bc6 Plekhh1 Gart Insig1 Stmn3 Slc30a3 Tlcd3a Zbtb18 Phf14 Ndufaf4 Sidt1 Txlnb Nucb2 Rnf40 9030204H09Rik AI429214 Mfap3l Rab29
Lyn Zfp280c Sort1 4930579G24Rik Stard6 Gm13289 Gulo Prss38 Shox2 Rflnb Plpp5 Acot7 Slc37a2 Dnal1 Ccdc83 Capn10 Ccdc57 Nadsyn1 Atrx Ptpn4 Pald1 Tmx4 Cers4 Sec22b Fntb
D630033O11Rik Tspyl4 Zpbp Ccnb1ip1 Slc10a3 Armh3 Dnah11 Zfp938 H2al1m Yes1 Lyz2 Xpa Tgif1 Lsm5 Sox6 Rspo2 Tmem41a Gm4262 Col5a1 Gabrd Gm1647 Acaca Bub1 Hoxc8 Apol7d
N28178 Dbndd2 Ppp4r2 Wars2 Tmem216 Ermp1 Rnf13 Smim26 Zfp345 Pira1 Strada Cimip5 Mapre3 Gid8 Pir Nmrk2 Mob3c Hoxc11 H2-T24 2510009E07Rik Krabd3 Depdc7 2310002D06Rik Khdc1b Fgr
Donson Ushbp1 Ndufc1 Thap11 Slit2 Mfap5 Fam187b Snai1 Rsu1 Arl6 1700028I16Rik Or5ac19 Pdcd2 Cpq 9630028B13Rik Ralgapa1 Atp6v1h Zfp94 Bbs5 Plscr5 Acod1 Angptl7 Zfp248 Or55b10 Gemin2
Rnf128 Itga6 Scamp5 Tmem248 1700020M21Rik Isg20 1600010M07Rik Disp2 Gip 1700030A11Rik Mthfs Nod1 Lrfn4 Ehd4 Rln1 3300005D01Rik BC016423 Elovl3 BC051628 Tpp1 Tmem39b Ascl4 D330050G23Rik Lrrn4cl Dtwd1
Tgm5 Krtap10-31 Gpr160 Thsd1 Fn3krp Sgk1 Mr1 Tubb2a Slc25a13 Sem1 Apol11b Zfp882 Rec114 Myrf 1700113A16Rik Dpy19l3 AI118078 Scrt1 Smim48 Mkrn1 Xpnpep2 Il7 Oas1e Cds2 Chmp4c
Slc17a9 Naip2 Prickle3 Rnf216 Calcrl Sat2 Qars1 Tbc1d2b Fndc5 Slc30a6 Deptor Mbd4 4930527F14Rik Spata7 Rab33a Ero1b Taf1b Cfap119 Parp9 Trmt10c Nme4 Oip5os1 Rab11fip2 Hycc1 Dip2a
Tmem267 Mrpl54 Gpr157 Hsdl2 Il12rb2 Kank3 1700042O10Rik Ywhaz Ice2 Fchsd2 Paqr8 Erich1 Gpr55 C1qtnf2 Rhot1 Lrrc10 Cdh15 Mcmdc2 Arhgap27 Mettl21a Sfxn5 Slc7a6 Pipox Zfp810 Gm8580
Med28 Slc35d3 Gm6116 B4galnt4 Ppm1k Tbc1d22bos Entpd4 Hsd17b10 Atxn7 Gm10364 Mtpap Pde4c P2rx1 Syt11 Ccdc66 Grk5 Tango6 Wipi1 2210408F21Rik Adgrv1 Kcna7 Efcab12 Urb2 Mzf1 Ctsl
Cass4 Fbxo4 Pacrg Chuk Ddt Ehbp1 Efna3 Pak4 Epb41l4aos Rnf34 Ppp1r3c Ttc16 Pisd Tecpr1 5031425E22Rik Prkce Ypel2 Nherf4 Hpdl Ralgps1 Cyp4f39 Ldlrad3 Zbtb8b 1700066M21Rik Uchl3
Cpa1 Nthl1 Rcbtb1 H4c3 Il1rl2 Gsta3 Nfyb Hilpda Snhg26 Dact3 Pink1 Nbeal1 Usp16 Fut9 Hars2 Ppp1r2 Skida1 Ect2l A330069E16Rik Uhrf2 Syndig1l Ap3s2 Krtap10-24 Cebpd Cd2
Tmem169 Nrep Grhl1 Vwa8 Rbm48 Sil1 Rbpjl Zfp93 Vwa3a Cfap210 1700017G19Rik Tmem125 Mmgt2 Apbb1 Tars1 Lancl3 Ddx25 Mapt Scgb1a1 Prrc2c Ube2v2 Spsb1 Amigo1 Cul7 A330032B11Rik
Rsad1 Zfp251 Arl4a Zfp277 Nbas Diras1 Dok7 Zfp560 Il17rc Figla Zmynd15 Coasy Zfp97 C87436 Tpbgl Ercc5 Ca3 Ctps2 Ptprn Htr7 Spag6 Tmem53 Osbpl9 Smarca5 Plekhd1
Adam21 Acbd7 Senp5 A530064D06RIK Paqr6 Gsta4 Gcdh Atr Rdx Snx16 Zfp82 Slc25a20 Dpp4 Irf4 Them4 Crybg2 Rell2 Ca7 Zdhhc21 Or5k14 Pltp Tsc22d3 Zglp1 Rc3h1 2310057M21Rik
Plac1 9430037G07Rik Macrod1 Ccdc134 Cdc25c Hsd17b8 Vim Esyt1 Pira7 Zfp764 Cables2 Bhlha15 Neurog2 Folr1 Lamtor5 Zfp273 Clca1 Plin3 Pou5f2 L3mbtl1 Mir32 Gpr132 Hes1 Actc1 Hvcn1
Tmem120a Bik Lenep Nagpa Nek7 Nkx2-3 Ppm1e Hdac6 Sectm1b Zfp949 Rsph4a Cox14 Dtx2 Tmed6 Nrn1l Chac1 Ginm1 Mrpl36 Stap1 Lcn2 Isg15 Lpcat4 Mettl3 Traf2 Fbxo46
Il1bos Tc2n Fam219a Zdhhc14 Fbxo32 Adipor2 1700123M08Rik Suv39h1 Adgrg3 Poli Snord73a Dlx1 Nkx2-6 Lrp11 LOC666331 Faim Gm16287 Ccdc87 Nanos1 Tssk2 Spc25 Slfn1 Stx11 Tfr2 Rsl1
Igfbp2 Gm4832 Snupn Gtpbp10 Slc6a20a Abraxas1 1700065D16Rik Zfp867 2210016L21Rik Sack1c GM14548 Sbk1 H2bc24 Anxa3 Ccdc85b Zfp69 Spg21 4930417O13Rik Phka1 Lrrc49 H2bc23 Fam25a 2900041M22Rik Inpp1 H2ac12
Vwa5a Pelp1 Tars3 Zfp772 Nr0b2 Plk5 Mboat7 Tbcd Tsc2 Zfp784 Zfp644 Zfp329 Nrp2 Asah1 Zw10 Fuom Tmem158 Ccdc9b Zcchc10 Prrg4 Ifi47 Efemp2 Svop Slc38a5 Cplane1
Zfp873 Parp11 Sgtb Ntrk1 Prdm9 Mertk Ptges2 Sfxn3 Olig2 St3gal3 Slc29a3 Meis3 Brk1 Stx1a Xkr5 Bcam Noxa1 Gm15708 Mir5107 Eya1 Arl13b Stk32c Pla2g10os AA474331 LOC106740
Mixl1 Dnaaf4 Kbtbd6 Fbxo41 Ghdc Sofu1 Zfp945 Tsku Zscan26 Tex2 Bbs1 1700003M07Rik Myo1a Celf3 Chgb Sycp3 Ubl4a Tmem268 Elapor1 Fa2h Faah Defb1 N4bp3 Cdc14a Impa1 Marchf8
Adgre1 Onecut3 Haao Papss2 1700026D11Rik Galnt16 Ckmt1 C1d Or52b3 Sh3pxd2b Lin7b Radil Kcnh6 Ptpn1 Dixdc1 Cdc42ep5 Mir3063 4930433N12Rik Prrt3 Rabac1 Ankrd6 Polr1g Urgcp Akr1b1 Samd9l
Lcat Mir5129 Nedd1 Tada3 Olfml2a BC049715 Gdpd1 Pls1 Mir7-1 Clec10a Tmem270 1700092C10Rik Ifnl2 Mir451a Ppif St6galnac1 Gch1 Ptpn22 Milr1 Rsph9 Slc4a7 Zfp28 Bag3 Cnksr1 Tcf25
Gm6682 Tex19.1 Ubtd2 Hmgxb3 Fndc3a Adcy10 Ovca2 Mogat2 Efr3a Brat1 Psmg1 Gtf3c6 Stau2 Gm15787 Mir5123 Rassf2 Niban2 Gm10433 Terf1 Tnfrsf18 Mmaa Depdc1a Gm9961 Smim8 Zfp458
Megf8 Zfp870 Mgll Lztr1 Eogt 4930563E18Rik Slfn4 Atg9b Gng7 Irgm2 Ndufaf6 Akap17b Gm16894 Snx30 Cacna1h Meaf6 Gstm1 Mib1 Uqcc6 Il23a Tfip11 Aplf E030030I06Rik Tmem119 H1f7
Maoa Zbtb46 Sox8 Ttll13 Gbp7 Bin1 Rassf5 Etfdh Arl3 Cd300lf Usp11 Dyrk2 Mir423 Cttnbp2nl Peg13 AI317395 Hid1 Hoxc12 Lmtk3 Elf3 Ccr3 Rnf227 Plekha6 Gpatch3 Dnajb9
Slc22a4 Lrrc39 Pfkfb4 Gm19897 Cln3 Dnm1l C1rl Gm10549 Abhd3 Elk1 Add3 Slc25a31 Heatr6 Cfp Ppp1r42 Zfp61 Marcksl1-ps4 Polr3k Cblb Thnsl1 Gm4890 9930111J21Rik1 Mtss2 Gbx1 Gpd2
Matk Dera Cysltr2 Chrna5 Cyth4 Nckipsd Cyp4f17 Trim3 Fam178b Zfp638 Rab3b 1600020E01Rik Spink8 Ccnd1 Fn3k Or2t45 Resp18 Phospho2 Snord22 Ndfip2 Neu2 Prdx6 Exo5 4930406D18Rik Pias3
Zfp729a Tbc1d1 Mir9-2hg Agap2 Cdk5r1 Gm4598 Msx3 Wdr19 Gpd1 4931440P22Rik Hmgcll1 Rft1 Ssb Gck Map4k2 Alkbh6 C030034L19Rik Iqch Kdm5b Zcwpw1 Pbx3 Mboat4 Slc22a20 E130112N10Rik Sike1 Mkrn2os
Atosa Irak1bp1 Paqr5 Calcoco1 Pepd Gm20756 Tdp1 Gk5 Commd4 Crkl Kif3a Lhfpl5 Coq3 Vps51 Pgbd1 Zfp868 Scp2 Pth2r Arxes2 Ctxn2 Mrc2 Tsks Got1l1 Atrnl1 Crppa
Frmpd1 Eif2ak4 Gpr135 Npnt Snora74a Wif1 Pigr Pnpla2 Btd Fjx1 D630023F18Rik Atg16l2 Stk10 Nxpe3 Tanc2 Zfp30 Tef Trit1 Pdcd7 Dnajc9 Zfp959 Caml Rbfox2 Tmem120b 3830408C21Rik
B9d1 Il1rap 4921533I20Rik Wfdc16 Zyg11b Pex11a Zeb2os Septin14 E2f7 Urod Slco1a6 Batf2 2610203C22Rik Dnmt3b Acsf2 Adam5 Ciroz Fam98a Cst7 Tnfaip8l1 Gm13285 Afg1l Igfbp5 Ccdc80 Camsap2
Scnm1 St18 Synj2bp Ccdc106 Fbxw5 Gls2 9930111J21Rik2 Apbb1ip Kctd18 Sipa1l3 Ca5b Zfp316 Mir5098 Tent5b Pigz Nipal3 Nrxn2 Erap1 Prss42 Mtmr11 Cimip6 Mpp7 Gm10785 Nicn1 Smim45
Prnp Abcc6 5830416I19Rik Rbpms2 Bbs9 4931402G19Rik Catsperz Stk17b Bcl2l15 3110040N11Rik Stxbp1 Map4 Gm8801 Tram2 Hgsnat 1700028E10Rik Plxnb1 Ncoa7 Nid2 Rab12 Natd1 Steap1 Gpr68 Dubr Tmc8
Icam2 Rps6ka1 Dbt Prph Zdhhc2 Exoc6b Zc3hav1l Pik3c2a Zfp113 Hcls1 Mrfap1 Fhl4 Sema3g Elovl6 Lgals3bp Bcl2a1d Tshz1 Mon1a Chrng Slc23a2 2310034G01Rik 4930486F22Rik Itga8 Lbp Gm14403
Olfml3 Zfp369 Pld2 Nphp3 Bex4 Mamstr 4930444P10Rik Tmem218 Eps8l1 Cd14 Pygl N4bp2l1 Ctnnb1 Ca13 Gipr Etv2 Metrnl Rab44 Psd3 Kif13b H4c2 Nes Dhrs7b Blvra Armc9
Prelid2 Nudt17 Rnf103 Col4a4 Diablo Maml1 Spdya Kcnv1 Spata21 Ctns Nudt16l1 Sec23a Zscan10 Stxbp5 Mx2 Rel Rcn1 Sh3rf1 Rabep1 Tyrobp Ager Acap3 Raet1e Dusp4 Man1c1
H2bc27 Tceal5 Fzd4 Rorb Pik3cg Baat Snora5c Nln Pcmtd2 Rnf146 Gtpbp3 Cadm4 Tpsb2 Rhod Gfi1 Zpbp2 Isyna1 Ppp1r21 Ndrg2 Nme6 Cxcl2 Pabpc2 Fbxo43 Sart3 Plat
Gfod2 Ptk7 Klf2 Tmppe Nwd1 Ppp1r3e Me1 Sec16b Decr2 Ythdf1 Btbd10 Eif2b2 Mmp24 Treml1 Fkbp3 Ankrd35 Gpn2 Mtus1 Vav2 Zfp658 Zfp541 Cnot11 Aph1b Ift22 Gm15421
Clip3 Nme5 Klhl35 Rbm12b2 Eml2 Hgf Ctsf Cited1 Asphd1 Sipa1 Dop1b S100a13 Champ1 Acer2 Smpd5 Lrrc75a Mgat4b Scrn2 Gm8615 Rnf135 Etv4 Mir542 Carhsp1 Zfp184 Apoa1
Gm16386 Oscar Efna1 Rnpep 4632428C04Rik Msrb1 Ckap2 Pcdhgb6 Phf1 Rhbg Cd302 Cfap70 Amdhd1 Rmdn2 Rnf144b 4930483J18Rik Sec62 Nfkbiz Ldaf1 Ass1 Cep55 Fabp9 Nup160 Cdkl3 Platr8
Themis2 Zfp971 Dnajc12 Shf Slc4a11 Tnip2 Insl6 BC061194 Zfp558 Cyp4f18 Hsh2d Acat3 Mad2l2 Gpnmb Card9 Sox17 Ppih Cd46 Slc28a1 Cog6 Celf6 Lars2 Trim66 Prps1l3 A930019D19Rik
Ppara Spring1 Kcnk7 Gm13287 Klhl23 Klhdc3 Spr Brms1 Brms1l Fanca Rad54b Ica1 Myl12b Bcl6b Zfp110 Slc9a2 Mavs Inpp4a Fam241b Plcg1 Zfp597 Tmem71 Creg2 Zfp947 Usp50 Vdr
Mccc2 Myog Tctn3 Wrnip1 Usp44 Nt5dc1 Ttll1 Arhgef6 Mir106b Nrg4 Mgmt Sgo2a Chct1 Tmem74 Akr1c13 Snord83b Ano3 Tor1aip1 1600002D24Rik Cilk1 Zfp420 Slc52a3 Wdr41 Dnajb13 Fosl2
Cd200r1 Thy1 9130008F23Rik Lrrc4b Alpk1 Ebf4 Col4a3 Ankrd48 Rce1 Pxt1 Fgl2 Zfp119b Dusp19 Megf10 Spesp1 Klhdc4 Slc60a2-ps2 Stard5 Prps2 Oas2 Srprb Ikzf2 Micu3 Npl Zc3h7b
Spata31f1b 6820431F20Rik Wdr93 9130401M01Rik Gm20604 Htr5b Ggt7 Dlk2 Bin2 Gm15706 F3 Psmb8 4930558J18Rik Cnih4 Lmbr1 Tmtc4 Mthfd2l Acot5 Iqgap2 Padi6 Tprkb Dio1 Gstm4 Nkx2-9 Zfp608
Tcea3 Dnttip1 Pilrb2 Bhlhb9 Acyp2 Zfp418 Ltb Commd10 Mir25 Birc3 Mrtfa Matn1 Ttc23 Zfp382 Tesmin E330013P04Rik Abcc5 Aspa Oxct1 Rab11fip4os1 Scarna2 Entpd2 Dgcr2 Drc4 Arrdc1
Mycl Lats2 Atp6v1g1 Slc10a1 Angptl4 Mrps23 Fut7 Adamts13 Smpd4 Eri3 Dsp Clrn2 Prmt2 Limk1 Fgfr3 Zfp239 Tnfrsf4 Letmd1 Gng13 Mrps5 Pex11b Cd300lg Trim26 Ada Klc2
Cfap300 Nek4 Micu1 Lca5l Six5 Tex30 Nkx6-3 Mrgpre Pla2g1b Gstk1 Plpp2 Rell1 Gm16677 Capstert Id3 Lyst Gm7334 Lhx1 Tinagl1 Cdk3 Snord35a Supt3 Aqp7 Bbln Hsd11b2
Igsf9 AB099516 Ercc1 Mcat Ptprn2 Hacl1 Zscan25 Ccdc88c 1700086O06Rik Gpr21 Casp8 Ttc39a Sdf2l1 Zfp788 Spata4 Zfp934 Heca Shcbp1l Tmem63c Nckap5l Cdadc1 4930503B20Rik Mbd1 Lypd1 Fcgr1
Atg14 Sfmbt1 Zfp1006 Rasl12 Carmil2 Smarcal1 Gtpbp8 Gm14379 F930017D23Rik Armc7 Snrpb2 2310008N11Rik Cep41 Yaf2 Tmem139 Tap1 H2-T11-ps Gpr162 Or2t43 Eps8l2 Ephx3 Plb1 Lrrc27 Tmsb15l Yae1d1
Krtap10-34 Efhc1 Accs Ica1l Pecr Pusl1 Fanci Gramd2a Ttll6 Dnlz Gtsf1 Ift122 Ugdh Cecr2 Nxn Mtfmt Ifit1bl2 Pcyt1b Tbrg1 Ocln Nppc Etfa Ubr7 Cerox1 Thsd7a
Slc67a2 Nrarp Ctf1 Mir3971 Parp4 Camk2n1 Iqcb1 Mgst2 Snx29 Myo6 Slc9b2 Aagab Rtca Haus7 Mta3 Tex264 Cfap68 Gsdma3 Azin2 Gstz1 AA414768 Hoxc10 Cdkn1b Prg2 Btbd9
Fam3a Snapc1 Cfap69 Lax1 Fitm2 Pfdn1 Med4 Wdr70 Or2ag1b Ccdc91 Ap5z1 Syngr4 Vps28 Tpm3 A430005L14Rik Homer2 Ldlrad4 B3gnt7 Akap11 Ei24 Rbm43 Zfp398 Ppfibp1 Slc15a3 Isoc2b
Myl7 Actl6b Ogdhl Dennd2d Stxbp5l Gdpd4 B3galt2 Fads6 Ift70b Oosp1 Zfp825 Zxdb Osgin1 Cers5 Anxa4 Zfp202 Nckap1l Ripk1 Ngef Gdpd5 Tent5a Dhx35 Rabep2 Tbp Dnajc25
Mir1956 Sema4g Acly Adam15 Zfp764l1 Nsg1 Pik3c2b Akap19 Ebpl Ddb2 Mir671 Btg3 Dcaf5 Ciart Prps1 Foxp2 Slc18a2 Fcer1a 9430038I01Rik Serpini1 Zfp953 Tnfrsf17 Ctsc Slc25a33 Zfp952
Tspyl3 Tsen34 Prss44 Acap2 Gabrr3 Katna1 Glis1 Pinx1 Amh Smim33 Zfp65 Inha Frzb Cercam Zc3h13 Hormad1 Top1 Nfxl1 Wnt7a Prkra Sting1 Rufy4 Gm7854 Atpaf1 Antxr1
Olfm2 Atl3 Nek5 Slc35a3 G2e3 Ift56 Plekhd1os Ptar1 1700109H08Rik Cutal Cfap45 Wdsub1 Nt5c3b Tm2d3 Fbxo9 Or6k2 Dmtn Gm13034 Pitpnm1 Rhbdd2 Slc5a11 Cdk5rap2 Eif2s2 Zfp267 Ppm1j
Zswim5 4632415L05Rik Syt13 Dnm3 Zfp955a Lhpp Dstyk Pbx4 Map3k8 Zfp710 Eng Pik3ip1 Dele1 Nyap1 Nsmf Spag1 Lrrfip2 Prmt3 Rad52 Ulk4 Ccdc43 Pyurf D630045J12Rik Prpf40b Cblc
Ddx17 Mir9-2 Mcfd2 Nppb Fam98c Erbb2 Gm17762 Gprasp3 Slc39a2 Rasgrp4 Sap130 Sesn3 Zfp58 Rbp1 Gsdme D130043K22Rik Anxa6 Lrrc34 Arhgef9 4732471J01Rik Pdzk1 Ift172 Stard10 Spaca4 Specc1
Cd72 Tmt1a2 Trim36 Ash1l Cdkn3 Gapdhs Ferry3 Or6b13 Lyrm7 Zkscan8 Cyp2d22 Ppm1m Vmn2r29 Arpc4 Egfl7 Mocos Mos 1700008O03Rik AK129341 Nav1 Ripply2 BC068281 Zfp14 Necab1 Efcab11 Cnn1
Stam2 Zfp781a Fhod3 Arhgap35 Mir191 Nudt15 Etv3 Mir5133 Kcnk4 Katnbl1 Ankrd37 CYHR1 Zfp493 Dcun1d4
